# ZNF554 (zinc finger protein 554)

Organism: Homo sapiens
Source: ChEA3 tissue library, upper GI
Content: genes co-expressed with the factor in samples of this tissue

Co-expressed genes (300):
RP11-674I16.2, CNN2P9, MAGEE2, IZUMO2, NPFF, KRT8P15, RPL23P11, AADACL3, GGT8P, RP1-96H9.5, KIRREL2, TLK2P1, GAPDHP72, RP11-747H12.5, RP11-566K19.8, RPL32P33, MN1, ST13P10, MADCAM1, RPL7P49, RP5-1118D24.2, ANKRD31, RP11-446P9.1, OR8B1P, RPSAP14,
FFAR1, BBS12, THAP5, CLUHP3, RNF4, GPAT2, RPS27P20, RP11-95P9.1, HMGB1P24, AKR1E2, MTMR14, TMA7, RPL23AP96, NOP56P3, SMIM45, NAF1, PXMP4, CDH12P2, ZKSCAN8P1, P3H3, RPL12P1, RP11-331F4.4, PARP4P2, USP29, GBP4,
PLIN1, HNRNPA3P9, NKX2-3, RPL35AP19, CEP164P1, RPL12P2, BLOC1S5, AIRE, CWC25, RPL5P29, MS4A15, ANP32BP1, SDR16C6P, DACT3, CTD-2245F17.3, AC097713.5, PHLDB1, MDGA2, MAP3K15, RPS23, AC007325.1, HCN1, MITD1, RFTN1P1, CSAD,
RPL13AP25, RPL23P10, SLC34A2, HSD17B7, NANOGNBP3, AC079834.1, AC007283.4, ESCO2, GPX7, TBCC, HOXA7, H3P36, ITIH5, RP11-57C13.5, HERC5, PGM5P2, ZNF689, CNDP2, DDX41, CLUL1, RP11-3K24.1, RPL12P16, F2RL3, AP4B1, NECAP2,
HSD17B14, RP11-449H3.1, FAM186A, POGZ, RP11-161H23.8, AC068533.7, TMPRSS12, PARP8, SIRT2, ST8SIA4, RP11-25H11.1, RPS17P2, CACNA1D, IARS2P1, C1orf167, CPQ, LEO1, RPL7P7, APELA, DACH2, NHS, NOA1, POM121L7P, TMEM68, GRM6,
DFFA, RP11-692N5.2, LRCH3, PRR3, MRPL22, RP11-286N22.8, ABCD4, PLAAT4, CX3CL1, TAS2R4, CYB5R5, SLC27A5, TATDN1, FGF7, COQ5, ZNF655, AC009362.2, NUGGC, MED6, CFL1P1, SLC5A10, OPRD1, FARS2, RPL36P16, ZNF304,
GAL3ST1, AC017081.1, AC017081.3, XKR9, KYAT1, DNAAF8, PHKA2, ITK, ACSM3, TBP, SUCO, MCOLN2, RP11-248J23.5, HMGCLL1, TMEM101, ZNF449, YWHAQP5, TPRXL, ZKSCAN3, POC1B, GFI1B, FMNL3, ZNF461, MFSD6L, PIK3IP1,
ADAMTSL1, SPRN, RPL5P24, XPNPEP3, AMER3, RNFT2, DOCK8-AS1, BOLL, RPS27AP2, RP11-844P9.2, KIR3DX1, TSLIG3C, C5AR2, KCNH5, GOLGA6L4, THSD7A, MDM4, GPR3, SOBP, MTCL3, MRPS18C, MRGPRX3, TMEM116, MCF2L2, APH1B,
LRRC55, FFAR4, POLR2H, FBLN7, RPL13AP3, FYB2, CTD-2192J16.22, DRAXIN, MTRFR, RPGRIP1L, FOLH1B, GTF2IRD2B, SMIM11, PCNX4, AC087650.1, SLC12A9, AC023491.2, PGAM1P5, ADAMTS18, SEMA4C, RP1-223H12.5, FCAR, ADGRV1, SAMD4B, TTLL3,
TRMT11, OCEL1, LILRA2, GPR12, LTBP4, RPL10AP1, RP11-307I14.2, VRK3, AFM, ARK2C, RP11-324J13.1, ACOT11, SPRYD4, HCAR1, DHFR2, CNPPD1, PARP15, HERC2P8, DZIP1, ZNF736, AC073072.1, ARFRP1, ATXN3, CDKL5, G6PC2,
AL353898.1, C12orf43, DAW1, GPS2, HERC2P5, CD320, TRIM73, CTD-2194F4.2, SLC25A30, ZNF43, RPL35P2, UGT1A1, VPS37B, SYT15, SCFD1, ZNF300, HMGB1P28, WASHC2EP, NCKAP5, TRIL, CACNG8, PLAG1, USP49, RP1-296G17.3, SLC35E3,
RP11-429P3.2, MOCS3, LPAR6, CCL5, LAYN, RPL24P4, HDAC9, SMAD7, CHIAP2, NELL1, ZNF2, CASTOR1, PCDHB12, ANKS4B, MOK, DAND5, WDR31, AZIN2, MLYCD, GPR35, ACAP1, FTO, DSCR8, CLEC11A, CA5A
